Organism: Mus musculus
Source: miEAA, miRTarBase mature

microRNAs (6):
mmu-let-7b-5p, mmu-miR-149-5p, mmu-miR-15a-5p, mmu-miR-24-3p, mmu-miR-34b-5p, mmu-miR-7b-5p

microRNA set: Sptbn2
